Organism: Caenorhabditis elegans
Source: Gene Ontology annotations
Aspect: biological process
Evidence codes: IBA biological aspect of ancestor

Genes annotated directly (1):
- ZK353.9 (PITH domain-containing protein ZK353.9): involved in, IBA

GO term: positive regulation of megakaryocyte differentiation
Any process that activates or increases the frequency, rate or extent of megakaryocyte differentiation.
Identifier: GO:0045654
Synonyms: up regulation of megakaryocyte differentiation; up-regulation of megakaryocyte differentiation; upregulation of megakaryocyte differentiation
Parent terms: is a positive regulation of myeloid cell differentiation; is a regulation of megakaryocyte differentiation
Regulates: positively regulates megakaryocyte differentiation
